# Mitochondrial envelope

Organism: Homo sapiens
Source: Enrichr library Jensen COMPARTMENTS
Set type: proteins located in a subcellular compartment
Resource: http://compartments.jensenlab.org/

Genes (714):
ABCA12, ABCA8, ABCA9, ABCB10, ABCB6, ABCB7, ABCB8, ABCD3, ABCF2, ABCG2, ACAA2, ACACB, ACAD11, ACAD9, ACADL, ACADVL, ACAT1, ACSL1, ACSL3, ACSL4, ACSL5, ACSL6, ADAP2, AFG3L2, AGK,
AGPAT5, AIFM1, AIFM2, AIFM3, AK2, AKAP1, ALAS2, ALDH18A1, ALDH3A2, AMBRA1, ANKZF1, ANXA1, APOO, APOOL, ARG1, ARL2, ARL2BP, ARMCX3, ASPNAT, ASS1, ATAD3A, ATAD3B, ATCAY, ATF2, ATP5F1A,
ATP5F1B, ATP5F1C, ATP5F1D, ATP5F1E, ATP5F1EP2, ATP5MC1, ATP5MC2, ATP5MC3, ATP5ME, ATP5MF, ATP5MG, ATP5MGL, ATP5MJ, ATP5MK, ATP5PB, ATP5PD, ATP5PF, ATP5PO, ATXN3, ATXN3L, AURKAIP1, BAD, BAK1, BAX, BBC3,
BCL2, BCL2A1, BCL2L1, BCL2L10, BCL2L11, BCL2L13, BCL2L2, BCL2L2-PABPN1, BCS1L, BDH1, BECN1, BID, BIK, BLOC1S1, BMF, BNIP3, BNIP3L, BOK, BPHL, BRI3BP, C19orf12, C2orf15, CABS1, CARD19, CASP8,
CAT, CCDC90B, CDS2, CEBPZOS, CEP89, CHCHD1, CHCHD10, CHCHD2, CHCHD3, CHCHD4, CHCHD5, CHCHD6, CHCHD7, CHDH, CIAPIN1, CIDEA, CISD1, CISD2, CKMT1A, CKMT1B, CKMT2, CLPX, CLU, CMC4, CNP,
COA1, COA3, COA4, COA6, COA7, COASY, COQ10A, COQ10B, COQ2, COQ3, COQ4, COQ5, COQ6, COQ7, COQ8B, COQ9, COX10, COX11, COX14, COX15, COX16, COX17, COX18, COX19, COX20,
COX4I1, COX4I2, COX5A, COX5B, COX6A1, COX6A2, COX6B1, COX6B2, COX6C, COX7A1, COX7A2, COX7A2L, COX7B, COX7B2, COX7C, COX8A, COX8C, COXFA4, COXFA4L2, COXFA4L3, CPOX, CPS1, CPT1A, CPT1B, CPT1C,
CPT2, CRAT, CRLS1, CSDE1, CYB5A, CYB5B, CYB5R3, CYC1, CYCS, CYP11A1, CYP11B1, CYP11B2, CYP24A1, CYP27A1, CYP27B1, DAP3, DDX3X, DHFR2, DHODH, DHRS1, DIABLO, DMAC2L, DMPK, DNAJC11, DNAJC15,
DNAJC19, DNM1, DNM1L, DNM2, DNM3, DTYMK, DUSP18, DUSP21, E7EVK2, ECI1, ECSIT, EFHD1, EPHA4, ERAL1, ETFDH, EXOG, FAHD1, FBXL4, FECH, FGR, FIS1, FKBP8, FLVCR1, FOXRED1, FPGS,
FUNDC1, FUNDC2, FZD9, GATM, GCAT, GDAP1, GFER, GGNBP1, GHITM, GIMAP5, GJA1, GK, GK2, GOLPH3, GOT2, GPAM, GPAT2, GPD2, GPER1, GRAMD4, GRPEL1, GRPEL2, GSTK1, GUF1, HADH,
HADHA, HADHB, HAX1, HCCS, HERC2, HIGD1A, HIGD2A, HK1, HK2, HMGCL, HMGCS2, HSD17B8, HSD3B1, HSD3B2, HSPD1, HTRA2, IDH2, IFI27, IKBKE, IMMP1L, IMMP2L, IMMT, KGD4, KMO, L2HGDH,
LDHD, LETM1, LETM2, LETMD1, LGALS3, LPIN1, LRRK2, LYN, MAIP1, MAOA, MAOB, MAPK8IP1, MARCHF5, MAVS, MCCC1, MCL1, MCU, MCUB, MCUR1, MDH2, MFF, MFN1, MFN2, MGARP, MGST1,
MICOS10, MICOS13, MICU1, MICU2, MIEF1, MIEF2, MIGA1, MIGA2, MLXIP, MOAP1, MPC1, MPC2, MPV17, MPV17L2, MRPL1, MRPL10, MRPL11, MRPL12, MRPL13, MRPL14, MRPL15, MRPL16, MRPL17, MRPL18, MRPL19,
MRPL2, MRPL20, MRPL21, MRPL22, MRPL23, MRPL24, MRPL27, MRPL28, MRPL3, MRPL30, MRPL32, MRPL33, MRPL34, MRPL35, MRPL36, MRPL37, MRPL38, MRPL39, MRPL4, MRPL40, MRPL41, MRPL42, MRPL43, MRPL44, MRPL45,
MRPL46, MRPL47, MRPL48, MRPL49, MRPL50, MRPL51, MRPL52, MRPL53, MRPL54, MRPL55, MRPL58, MRPL9, MRPS10, MRPS11, MRPS12, MRPS14, MRPS15, MRPS16, MRPS17, MRPS18A, MRPS18B, MRPS18C, MRPS21, MRPS22, MRPS23,
MRPS24, MRPS25, MRPS26, MRPS27, MRPS28, MRPS30, MRPS31, MRPS33, MRPS34, MRPS35, MRPS5, MRPS6, MRPS7, MRPS9, MRS2, MSTO1, MT-ATP6, MT-ATP8, MT-CO1, MT-CO2, MT-CO3, MT-CYB, MT-ND1, MT-ND2, MT-ND3,
MT-ND4, MT-ND4L, MT-ND5, MT-ND6, MT3, MTARC1, MTARC2, MTCH1, MTCH2, MTERF3, MTFP1, MTG1, MTG2, MTHFD2L, MTOR, MTX1, MTX2, MTX3, MUL1, MYO19, MYOC, NDUA7, NDUFA1, NDUFA10, NDUFA11,
NDUFA12, NDUFA13, NDUFA2, NDUFA3, NDUFA5, NDUFA6, NDUFA7, NDUFA8, NDUFA9, NDUFAB1, NDUFAF1, NDUFAF2, NDUFAF3, NDUFAF4, NDUFAF5, NDUFAF6, NDUFB1, NDUFB10, NDUFB11, NDUFB2, NDUFB3, NDUFB4, NDUFB5, NDUFB6, NDUFB7,
NDUFB8, NDUFB9, NDUFC1, NDUFC2, NDUFC2-KCTD14, NDUFS1, NDUFS2, NDUFS3, NDUFS4, NDUFS5, NDUFS6, NDUFS7, NDUFS8, NDUFV1, NDUFV2, NDUFV3, NIPSNAP1, NLN, NLRX1, NME1, NME1-NME2, NME2, NME4, NNT, NOA1,
NRGN, OCIAD2, OGDH, OMA1, OPA1, OTC, OXA1L, PAM16, PANK2, PARK7, PARL, PDK4, PEMT, PET100, PGAM5, PGR, PGS1, PHB1, PHB2, PI4KB, PINK1, PISD, PLA2G4A, PLA2G4B, PLD6,
PLN, PLSCR3, PMAIP1, PMPCA, PMPCB, PNPLA7, PNPT1, PPIF, PPOX, PPP1CC, PPP1R15A, PPP2R2B, PRELID1, PRELID2, PRELID3A, PRELID3B, PRKAR2B, PRKCA, PRODH, PRODH2, PSEN1, PTCD3, PTPMT1, QTRT1, QTRT2,
RAB11FIP5, RAB32, RAF1, RDH13, REEP1, REXO2, RHBDL1, RHBDL2, RHBDL3, RHOT1, RHOT2, RMDN3, RNF144B, RNF185, RNF5, ROMO1, RPS3, RPS6KB1, RSAD2, RTN4IP1, SAMM50, SARM1, SCO1, SCO2, SDHA,
SDHAF3, SDHB, SDHC, SDHD, SFXN1, SFXN2, SFXN3, SFXN4, SFXN5, SH3GLB1, SHMT2, SIRT3, SIRT4, SIRT5, SLC11A2, SLC25A1, SLC25A10, SLC25A11, SLC25A12, SLC25A13, SLC25A14, SLC25A15, SLC25A16, SLC25A18, SLC25A19,
SLC25A2, SLC25A20, SLC25A21, SLC25A22, SLC25A23, SLC25A24, SLC25A25, SLC25A26, SLC25A27, SLC25A28, SLC25A29, SLC25A3, SLC25A30, SLC25A31, SLC25A32, SLC25A33, SLC25A34, SLC25A35, SLC25A36, SLC25A37, SLC25A38, SLC25A39, SLC25A4, SLC25A40, SLC25A41,
SLC25A42, SLC25A43, SLC25A44, SLC25A45, SLC25A46, SLC25A47, SLC25A48, SLC25A5, SLC25A51, SLC25A52, SLC25A53, SLC25A6, SLC27A3, SLC3A1, SLC44A1, SLC8A3, SLC8B1, SLC9B2, SMCP, SMDT1, SMIM20, SNN, SNPH, SOD1, SORD,
SOX10, SPART, SPATA18, SPATA19, SPG7, SPNS1, SQOR, SRC, ST20, STAR, STARD13, STAT3, STING1, STMP1, STOML2, SUCLG1, SUOX, SURF1, SYNJ2BP, TAFAZZIN, TAMM41, THEM4, THOP1, TIGAR, TIMM10,
TIMM10B, TIMM13, TIMM17A, TIMM17B, TIMM21, TIMM22, TIMM23, TIMM23B, TIMM44, TIMM50, TIMM8A, TIMM8B, TIMM9, TIMMDC1, TMBIM6, TMEM11, TMEM126A, TMEM126B, TMEM14C, TMEM70, TOMM20, TOMM20L, TOMM22, TOMM34, TOMM40,
TOMM40L, TOMM5, TOMM6, TOMM7, TOMM70, TRAP1, TRIAP1, TSPO, TST, TTC19, TUFM, TXNIP, TYMS, UBIAD1, UCP1, UCP2, UCP3, UQCC1, UQCC2, UQCC3, UQCR10, UQCR11, UQCRB, UQCRC1, UQCRC2,
UQCRFS1, UQCRH, UQCRQ, USP30, VAMP1, VAT1, VDAC1, VDAC2, VDAC3, VPS13C, VRK2, WASF1, WDR93, YME1L1
